# positive regulation of termination of RNA polymerase II transcription, poly(A)-coupled

Organism: Rattus norvegicus
Source: Gene Ontology annotations
Aspect: biological process
Evidence codes: IBA biological aspect of ancestor; IEA electronic annotation; ISO sequence orthology; ISS sequence or structural similarity

Any process that activates or increases the frequency, rate or extent of termination of RNA polymerase II transcription, poly(A)-coupled.

Genes annotated directly (4):
- Ppp1ca (protein phosphatase 1 catalytic subunit alpha): involved in, IEA; ISO
- Ppp1r10 (protein phosphatase 1, regulatory subunit 10): involved in, ISS; IEA; ISO
- Prr3 (proline rich 3): involved in, IBA
- Setx (senataxin): involved in, IEA; ISO

Identifier: GO:2000806
Parent terms: is a positive regulation of termination of RNA polymerase II transcription; is a regulation of termination of RNA polymerase II transcription, poly(A)-coupled
Regulates: positively regulates termination of RNA polymerase II transcription, poly(A)-coupled
